microRNA set: intracellular glucose homeostasis (GO:0001678)
Species: Homo sapiens
Database: miEAA, GO Annotations indirect mature

microRNAs (691):
hsa-let-7a-5p, hsa-let-7b-5p, hsa-let-7c-3p, hsa-let-7c-5p, hsa-let-7e-5p, hsa-miR-1-3p, hsa-miR-103a-3p, hsa-miR-103b, hsa-miR-106a-3p, hsa-miR-106a-5p, hsa-miR-106b-3p, hsa-miR-106b-5p, hsa-miR-107, hsa-miR-10a-5p, hsa-miR-10b-5p, hsa-miR-1199-3p, hsa-miR-1202, hsa-miR-1208, hsa-miR-122-5p, hsa-miR-1229-3p, hsa-miR-124-3p, hsa-miR-1248, hsa-miR-1250-3p, hsa-miR-1251-3p, hsa-miR-1251-5p,
hsa-miR-1252-5p, hsa-miR-1253, hsa-miR-125a-5p, hsa-miR-125b-5p, hsa-miR-126-3p, hsa-miR-127-5p, hsa-miR-1271-5p, hsa-miR-1273h-3p, hsa-miR-1273h-5p, hsa-miR-1275, hsa-miR-1277-5p, hsa-miR-128-3p, hsa-miR-1285-3p, hsa-miR-1295b-3p, hsa-miR-1295b-5p, hsa-miR-1296-5p, hsa-miR-1304-3p, hsa-miR-1305, hsa-miR-1307-3p, hsa-miR-130a-3p, hsa-miR-130b-3p, hsa-miR-130b-5p, hsa-miR-132-3p, hsa-miR-132-5p, hsa-miR-1321,
hsa-miR-1322, hsa-miR-1324, hsa-miR-133a-3p, hsa-miR-133b, hsa-miR-134-3p, hsa-miR-1343-3p, hsa-miR-135a-5p, hsa-miR-135b-5p, hsa-miR-136-5p, hsa-miR-137-3p, hsa-miR-138-1-3p, hsa-miR-138-5p, hsa-miR-140-3p, hsa-miR-142-5p, hsa-miR-143-3p, hsa-miR-143-5p, hsa-miR-145-5p, hsa-miR-149-3p, hsa-miR-149-5p, hsa-miR-150-5p, hsa-miR-151a-3p, hsa-miR-152-5p, hsa-miR-153-3p, hsa-miR-153-5p, hsa-miR-1537-3p,
hsa-miR-155-3p, hsa-miR-155-5p, hsa-miR-15a-5p, hsa-miR-15b-5p, hsa-miR-16-2-3p, hsa-miR-16-5p, hsa-miR-17-3p, hsa-miR-17-5p, hsa-miR-181a-5p, hsa-miR-181b-5p, hsa-miR-181c-5p, hsa-miR-181d-5p, hsa-miR-182-3p, hsa-miR-182-5p, hsa-miR-183-5p, hsa-miR-184, hsa-miR-186-3p, hsa-miR-186-5p, hsa-miR-18a-3p, hsa-miR-18a-5p, hsa-miR-18b-5p, hsa-miR-1908-3p, hsa-miR-1909-3p, hsa-miR-190a-3p, hsa-miR-191-5p,
hsa-miR-1910-3p, hsa-miR-1912-3p, hsa-miR-1914-3p, hsa-miR-1915-3p, hsa-miR-192-5p, hsa-miR-193b-3p, hsa-miR-195-5p, hsa-miR-196a-5p, hsa-miR-1972, hsa-miR-198, hsa-miR-199a-3p, hsa-miR-199a-5p, hsa-miR-199b-3p, hsa-miR-199b-5p, hsa-miR-200c-3p, hsa-miR-200c-5p, hsa-miR-203a-3p, hsa-miR-204-5p, hsa-miR-208a-5p, hsa-miR-208b-5p, hsa-miR-20a-5p, hsa-miR-20b-5p, hsa-miR-21-5p, hsa-miR-210-3p, hsa-miR-2116-3p,
hsa-miR-2117, hsa-miR-215-3p, hsa-miR-215-5p, hsa-miR-216a-5p, hsa-miR-217-5p, hsa-miR-218-1-3p, hsa-miR-218-2-3p, hsa-miR-218-5p, hsa-miR-219a-2-3p, hsa-miR-219b-3p, hsa-miR-219b-5p, hsa-miR-22-3p, hsa-miR-221-3p, hsa-miR-222-3p, hsa-miR-222-5p, hsa-miR-223-3p, hsa-miR-224-3p, hsa-miR-2276-5p, hsa-miR-2392, hsa-miR-23a-3p, hsa-miR-23b-3p, hsa-miR-25-3p, hsa-miR-25-5p, hsa-miR-2682-5p, hsa-miR-26a-5p,
hsa-miR-26b-3p, hsa-miR-26b-5p, hsa-miR-27a-3p, hsa-miR-27b-3p, hsa-miR-2861, hsa-miR-296-3p, hsa-miR-296-5p, hsa-miR-297, hsa-miR-299-5p, hsa-miR-29a-3p, hsa-miR-29b-3p, hsa-miR-29c-3p, hsa-miR-301a-3p, hsa-miR-302a-3p, hsa-miR-302a-5p, hsa-miR-302b-3p, hsa-miR-302c-3p, hsa-miR-302c-5p, hsa-miR-302d-3p, hsa-miR-302e, hsa-miR-3065-3p, hsa-miR-3074-3p, hsa-miR-3074-5p, hsa-miR-30a-5p, hsa-miR-30b-3p,
hsa-miR-30b-5p, hsa-miR-30c-5p, hsa-miR-30d-5p, hsa-miR-30e-5p, hsa-miR-3121-3p, hsa-miR-3123, hsa-miR-3124-3p, hsa-miR-3128, hsa-miR-3129-5p, hsa-miR-3130-5p, hsa-miR-3135b, hsa-miR-3136-3p, hsa-miR-3143, hsa-miR-3146, hsa-miR-3149, hsa-miR-3151-3p, hsa-miR-3160-3p, hsa-miR-3163, hsa-miR-3166, hsa-miR-3177-3p, hsa-miR-3177-5p, hsa-miR-3179, hsa-miR-3180, hsa-miR-3180-3p, hsa-miR-3184-3p,
hsa-miR-3184-5p, hsa-miR-3187-5p, hsa-miR-3191-3p, hsa-miR-3192-3p, hsa-miR-3192-5p, hsa-miR-3196, hsa-miR-32-3p, hsa-miR-32-5p, hsa-miR-3202, hsa-miR-324-5p, hsa-miR-329-3p, hsa-miR-329-5p, hsa-miR-330-3p, hsa-miR-331-3p, hsa-miR-335-5p, hsa-miR-338-3p, hsa-miR-339-3p, hsa-miR-33a-5p, hsa-miR-340-3p, hsa-miR-34a-3p, hsa-miR-34a-5p, hsa-miR-34b-5p, hsa-miR-34c-3p, hsa-miR-3605-5p, hsa-miR-3609,
hsa-miR-3613-3p, hsa-miR-362-3p, hsa-miR-363-3p, hsa-miR-363-5p, hsa-miR-3646, hsa-miR-3648, hsa-miR-3650, hsa-miR-3652, hsa-miR-3657, hsa-miR-3658, hsa-miR-365a-3p, hsa-miR-365b-3p, hsa-miR-3662, hsa-miR-3665, hsa-miR-3667-5p, hsa-miR-3668, hsa-miR-367-3p, hsa-miR-3677-5p, hsa-miR-3686, hsa-miR-3688-3p, hsa-miR-3689a-3p, hsa-miR-3689b-3p, hsa-miR-3689c, hsa-miR-3689d, hsa-miR-3692-3p,
hsa-miR-370-3p, hsa-miR-3714, hsa-miR-372-3p, hsa-miR-373-3p, hsa-miR-375-3p, hsa-miR-376a-3p, hsa-miR-376b-3p, hsa-miR-378a-5p, hsa-miR-383-3p, hsa-miR-3908, hsa-miR-3909, hsa-miR-3924, hsa-miR-3925-5p, hsa-miR-3934-3p, hsa-miR-3934-5p, hsa-miR-3941, hsa-miR-3972, hsa-miR-3978, hsa-miR-409-3p, hsa-miR-421, hsa-miR-423-5p, hsa-miR-424-5p, hsa-miR-425-3p, hsa-miR-425-5p, hsa-miR-4253,
hsa-miR-4257, hsa-miR-4263, hsa-miR-4264, hsa-miR-4269, hsa-miR-4270, hsa-miR-4273, hsa-miR-4274, hsa-miR-4279, hsa-miR-4282, hsa-miR-4284, hsa-miR-4285, hsa-miR-4287, hsa-miR-429, hsa-miR-4299, hsa-miR-4300, hsa-miR-4302, hsa-miR-4310, hsa-miR-4311, hsa-miR-4317, hsa-miR-432-3p, hsa-miR-433-3p, hsa-miR-4418, hsa-miR-4426, hsa-miR-4427, hsa-miR-4430,
hsa-miR-4441, hsa-miR-4446-3p, hsa-miR-4453, hsa-miR-4455, hsa-miR-4456, hsa-miR-4463, hsa-miR-4464, hsa-miR-4466, hsa-miR-4470, hsa-miR-4474-5p, hsa-miR-4477b, hsa-miR-448, hsa-miR-4482-5p, hsa-miR-4485-5p, hsa-miR-4487, hsa-miR-4492, hsa-miR-4495, hsa-miR-4498, hsa-miR-4499, hsa-miR-449a, hsa-miR-449b-5p, hsa-miR-449c-5p, hsa-miR-4501, hsa-miR-4504, hsa-miR-4505,
hsa-miR-4509, hsa-miR-4510, hsa-miR-4512, hsa-miR-4524a-3p, hsa-miR-4524a-5p, hsa-miR-4524b-3p, hsa-miR-4524b-5p, hsa-miR-4525, hsa-miR-4533, hsa-miR-4537, hsa-miR-4538, hsa-miR-454-3p, hsa-miR-455-3p, hsa-miR-455-5p, hsa-miR-4632-3p, hsa-miR-4638-5p, hsa-miR-4640-3p, hsa-miR-4643, hsa-miR-4647, hsa-miR-4651, hsa-miR-466, hsa-miR-4662a-5p, hsa-miR-4662b, hsa-miR-4665-5p, hsa-miR-4667-3p,
hsa-miR-4668-3p, hsa-miR-4668-5p, hsa-miR-4669, hsa-miR-4675, hsa-miR-4678, hsa-miR-4680-3p, hsa-miR-4681, hsa-miR-4685-3p, hsa-miR-4687-3p, hsa-miR-4694-3p, hsa-miR-4696, hsa-miR-4713-5p, hsa-miR-4719, hsa-miR-4723-5p, hsa-miR-4726-3p, hsa-miR-4728-5p, hsa-miR-4731-5p, hsa-miR-4733-5p, hsa-miR-4735-3p, hsa-miR-4736, hsa-miR-4739, hsa-miR-4741, hsa-miR-4743-3p, hsa-miR-4744, hsa-miR-4747-5p,
hsa-miR-4748, hsa-miR-4749-3p, hsa-miR-4753-3p, hsa-miR-4755-3p, hsa-miR-4756-5p, hsa-miR-4759, hsa-miR-4764-5p, hsa-miR-4765, hsa-miR-4771, hsa-miR-4772-3p, hsa-miR-4775, hsa-miR-4789-3p, hsa-miR-4789-5p, hsa-miR-4790-3p, hsa-miR-4793-5p, hsa-miR-4796-3p, hsa-miR-4797-3p, hsa-miR-4799-5p, hsa-miR-4803, hsa-miR-4804-5p, hsa-miR-484, hsa-miR-485-3p, hsa-miR-485-5p, hsa-miR-486-5p, hsa-miR-487a-3p,
hsa-miR-490-3p, hsa-miR-494-3p, hsa-miR-497-3p, hsa-miR-497-5p, hsa-miR-499a-3p, hsa-miR-499b-3p, hsa-miR-5000-5p, hsa-miR-5001-5p, hsa-miR-5006-5p, hsa-miR-5007-5p, hsa-miR-5010-5p, hsa-miR-5011-5p, hsa-miR-503-5p, hsa-miR-504-3p, hsa-miR-505-3p, hsa-miR-505-5p, hsa-miR-5088-3p, hsa-miR-5089-3p, hsa-miR-5089-5p, hsa-miR-509-3-5p, hsa-miR-509-5p, hsa-miR-5092, hsa-miR-5094, hsa-miR-512-3p, hsa-miR-517-5p,
hsa-miR-5186, hsa-miR-5189-5p, hsa-miR-518d-5p, hsa-miR-518e-5p, hsa-miR-518f-5p, hsa-miR-5193, hsa-miR-5194, hsa-miR-5196-5p, hsa-miR-519a-5p, hsa-miR-519b-5p, hsa-miR-519c-3p, hsa-miR-519c-5p, hsa-miR-519d-3p, hsa-miR-520a-3p, hsa-miR-520b-3p, hsa-miR-520c-3p, hsa-miR-520c-5p, hsa-miR-520d-3p, hsa-miR-520e-3p, hsa-miR-520f-3p, hsa-miR-520g-3p, hsa-miR-520g-5p, hsa-miR-520h, hsa-miR-522-3p, hsa-miR-522-5p,
hsa-miR-523-5p, hsa-miR-526a-5p, hsa-miR-526b-3p, hsa-miR-532-3p, hsa-miR-542-3p, hsa-miR-543, hsa-miR-548a-5p, hsa-miR-548ab, hsa-miR-548ad-5p, hsa-miR-548ae-5p, hsa-miR-548ag, hsa-miR-548ah-5p, hsa-miR-548ai, hsa-miR-548ak, hsa-miR-548am-5p, hsa-miR-548ao-5p, hsa-miR-548ap-5p, hsa-miR-548aq-5p, hsa-miR-548ar-5p, hsa-miR-548as-5p, hsa-miR-548at-3p, hsa-miR-548at-5p, hsa-miR-548au-5p, hsa-miR-548av-5p, hsa-miR-548ax,
hsa-miR-548ay-3p, hsa-miR-548ay-5p, hsa-miR-548b-5p, hsa-miR-548ba, hsa-miR-548bb-5p, hsa-miR-548c-3p, hsa-miR-548c-5p, hsa-miR-548d-5p, hsa-miR-548h-5p, hsa-miR-548i, hsa-miR-548j-5p, hsa-miR-548k, hsa-miR-548l, hsa-miR-548o-5p, hsa-miR-548q, hsa-miR-548u, hsa-miR-548w, hsa-miR-548y, hsa-miR-552-3p, hsa-miR-558, hsa-miR-5580-3p, hsa-miR-5585-3p, hsa-miR-5585-5p, hsa-miR-5589-3p, hsa-miR-5589-5p,
hsa-miR-559, hsa-miR-5591-3p, hsa-miR-5591-5p, hsa-miR-561-5p, hsa-miR-562, hsa-miR-564, hsa-miR-568, hsa-miR-5680, hsa-miR-5681a, hsa-miR-5681b, hsa-miR-5692a, hsa-miR-5692b, hsa-miR-5692c, hsa-miR-5693, hsa-miR-5698, hsa-miR-570-3p, hsa-miR-570-5p, hsa-miR-5701, hsa-miR-576-3p, hsa-miR-576-5p, hsa-miR-5787, hsa-miR-589-3p, hsa-miR-593-5p, hsa-miR-597-3p, hsa-miR-603,
hsa-miR-605-3p, hsa-miR-607, hsa-miR-6072, hsa-miR-6077, hsa-miR-6078, hsa-miR-6079, hsa-miR-608, hsa-miR-6081, hsa-miR-6083, hsa-miR-609, hsa-miR-6090, hsa-miR-612, hsa-miR-6127, hsa-miR-6129, hsa-miR-6130, hsa-miR-6132, hsa-miR-6133, hsa-miR-6134, hsa-miR-615-3p, hsa-miR-619-5p, hsa-miR-625-3p, hsa-miR-625-5p, hsa-miR-627-3p, hsa-miR-630, hsa-miR-636,
hsa-miR-646, hsa-miR-6499-3p, hsa-miR-6506-5p, hsa-miR-6507-3p, hsa-miR-651-3p, hsa-miR-6511a-5p, hsa-miR-6511b-5p, hsa-miR-6512-5p, hsa-miR-6514-5p, hsa-miR-6516-3p, hsa-miR-6516-5p, hsa-miR-654-3p, hsa-miR-658, hsa-miR-663b, hsa-miR-6715a-3p, hsa-miR-6715b-5p, hsa-miR-6721-5p, hsa-miR-6722-3p, hsa-miR-6724-5p, hsa-miR-6726-5p, hsa-miR-6728-3p, hsa-miR-6732-5p, hsa-miR-6733-3p, hsa-miR-6734-5p, hsa-miR-6735-3p,
hsa-miR-6738-5p, hsa-miR-6740-3p, hsa-miR-6741-3p, hsa-miR-6741-5p, hsa-miR-6742-3p, hsa-miR-6745, hsa-miR-6749-3p, hsa-miR-675-3p, hsa-miR-675-5p, hsa-miR-6752-5p, hsa-miR-6754-5p, hsa-miR-6755-5p, hsa-miR-6758-3p, hsa-miR-6760-5p, hsa-miR-6764-3p, hsa-miR-6764-5p, hsa-miR-6770-5p, hsa-miR-6772-5p, hsa-miR-6773-5p, hsa-miR-6776-5p, hsa-miR-6779-5p, hsa-miR-6780a-5p, hsa-miR-6783-3p, hsa-miR-6785-5p, hsa-miR-6790-3p,
hsa-miR-6795-5p, hsa-miR-6799-5p, hsa-miR-6806-5p, hsa-miR-6807-3p, hsa-miR-6807-5p, hsa-miR-6808-5p, hsa-miR-6809-3p, hsa-miR-6811-3p, hsa-miR-6811-5p, hsa-miR-6815-3p, hsa-miR-6816-3p, hsa-miR-6816-5p, hsa-miR-6820-5p, hsa-miR-6824-3p, hsa-miR-6825-5p, hsa-miR-6827-3p, hsa-miR-6827-5p, hsa-miR-6830-5p, hsa-miR-6834-3p, hsa-miR-6836-5p, hsa-miR-6838-5p, hsa-miR-6840-3p, hsa-miR-6842-5p, hsa-miR-6851-5p, hsa-miR-6852-3p,
hsa-miR-6852-5p, hsa-miR-6860, hsa-miR-6862-5p, hsa-miR-6865-3p, hsa-miR-6870-5p, hsa-miR-6871-5p, hsa-miR-6883-5p, hsa-miR-6887-3p, hsa-miR-6887-5p, hsa-miR-6888-3p, hsa-miR-6890-3p, hsa-miR-6891-3p, hsa-miR-6893-3p, hsa-miR-6893-5p, hsa-miR-6894-5p, hsa-miR-7-5p, hsa-miR-7106-5p, hsa-miR-7108-3p, hsa-miR-7110-5p, hsa-miR-7111-5p, hsa-miR-7113-5p, hsa-miR-7114-5p, hsa-miR-7155-3p, hsa-miR-7156-5p, hsa-miR-7157-5p,
hsa-miR-7161-5p, hsa-miR-762, hsa-miR-764, hsa-miR-767-3p, hsa-miR-769-5p, hsa-miR-7843-3p, hsa-miR-7851-3p, hsa-miR-7856-5p, hsa-miR-7978, hsa-miR-8054, hsa-miR-8055, hsa-miR-8064, hsa-miR-8078, hsa-miR-8080, hsa-miR-8087, hsa-miR-8485, hsa-miR-877-3p, hsa-miR-877-5p, hsa-miR-889-3p, hsa-miR-891a-3p, hsa-miR-9-3p, hsa-miR-9-5p, hsa-miR-920, hsa-miR-924, hsa-miR-92a-3p,
hsa-miR-92b-3p, hsa-miR-92b-5p, hsa-miR-93-3p, hsa-miR-93-5p, hsa-miR-935, hsa-miR-936, hsa-miR-939-3p, hsa-miR-940, hsa-miR-941, hsa-miR-942-5p, hsa-miR-944, hsa-miR-9500, hsa-miR-96-3p, hsa-miR-96-5p, hsa-miR-98-5p, hsa-miR-99b-5p
